Organism: Xenopus tropicalis
Source: Alliance of Genome Resources disease annotations
Evidence codes: IEA electronic annotation

Associated genes (1):
- npr2 (natriuretic peptide receptor 2): implicated via orthology, IEA based on NPR2 (Hsa)

Disease: Miura type epiphyseal chondrodysplasia
A bone developmental disease characterized by tall stature, scoliosis and macrodactyly of the great toes that has material basis in heterozygous mutation in the NPR2 gene on chromosome 9p13.
Identifier: DOID:0070316
Synonyms: ECDM; Miura type of epiphyseal chondrodysplasia; tall stature-scoliosis-macrodactyly of the great toes syndrome; tall stature-scoliosis-macrodactyly of the halluces syndrome
Parent terms: is a autosomal dominant disease; is a bone development disease; is a osteochondrodysplasia
